embryonic/larval peritrophic membrane
Drosophila melanogaster, FlyBase phenotype annotations (phenotypic class, or the anatomical structure affected)

Peritrophic membrane of the embryo and larva.

Identifier: FBbt:00001875
Synonyms: larval peritrophic membrane
Parent terms: is a peritrophic membrane; part of embryonic/larval proventriculus; part of embryonic/larval midgut

Genes whose perturbation gives this phenotype (1):
- Col4a1 (Collagen type IV alpha 1): Col4a1<DTS-L3> (third instar larval stage, heat sensitive) PMID:26363084
